# HT

Organism: Homo sapiens
Source: Harmonizome dataset CCLE Cell Line Gene Expression Profiles
Set type: cell line
Association: gene-cell line associations by differential expression of gene across cell lines
Measurement: gene expression by microarray

disease: diffuse mixed lymphoma; B lymphoblast (Cell Line Ontology, CLO_0004265)

High expression (729):
CAPN13, MCM9, MST1L, C11orf65, GPR75, RASGRP3, TSLIG3A, EML6, NUMBL, LOC574538, HDAC1, BPTF, BUD13, HAUS8, DDX21, XPO1, VAMP1, OR8B2, PNRC2, SIRT1, GFOD2, MCUB, RBL1, FANCB, DNA2,
MBD4, GRIN3B, TRAPPC4, ATE1, USP30, ZW10, CWF19L2, BTBD8, USP34, PIH1D2, DNAJC27-AS1, VNN2, C19orf44, DNAJC8, S100Z, TEX12, GTF2E2, DLAT, GNA13, DEPDC5, CEP164, UBE3A, SLC43A2, PTS, CDC40,
ZNF589, OVOL3, ACTR8, ZNF143, HINFP, PAFAH1B2, CDK1, SIGLEC10, CNR2, NFATC1, NKAPD1, BFSP2, MAST2, DEF8, ELL3, MRPL16, METAP2, ELMO2, PLK4, TTC27, FCRLB, ACADM, RECQL5, LARP7, GNGT2,
TFAM, UBE2DNL, YTHDC2, DDX50, LRRK1, SERPINA9, TCHP, SPMAP1, ENDOU, PTPRT, AKAP17A, BCL6, ECD, ITSN2, SNX1, ORC2, LOC100506274, GPN3, UTP6, TERF2, INSL5, NDUFAF6, SYPL1, API5, ARL6,
RNF8, WDR19, PPWD1, DBIL5P, RUBCN, DCK, IDE, RAD9B, GRHPR, POU2AF1, PALD1, RPAP3, PGGT1B, NPAT, GRAP, ZC3H12D, ZPR1, ZNF85, NRDE2, TG, MTNAP1, MTMR12, USP28, ZUP1, AP1AR,
INTS6, CHCHD1, ACTL8, PKD2L2, RPA1, XPNPEP1, CXCR5, NCOA3, GINS3, CRLF3, LOC554206, IZUMO4, NSD1, TANK, SIK3, NDC1, PPP2R1B, EDRF1, NAPSB, MRPS31, TRMT10A, KCNK13, OGG1, ASB17, IFNA21,
PMCH, BPNT1, C16orf46, SUPV3L1, PAPOLA, BRAP, PROX2, IL10RA, FGF14-IT1, GNG13, ABHD3, LRCH3, BICDL1, CWC15, DNAJC7, CCDC158, OR1A1, ABI3, SPATA12, RRN3P2, OMA1, KIAA0040, NEK1, ZSCAN20, IFI30,
TLL1, EYA3, LY86, DLGAP1, ZDHHC21, HMBS, SGO1, PAPOLB, KDM4D, CHUK, BICRAL, MRPS16, SMARCAD1, KCNMB4, LOC100130458, FYTTD1, SERPINB9, GAR1, ZNF461, ZPBP2, PLEKHA8, KAT6B, MTA3, ZNF547, ZBTB14,
PITPNA, LSM6, SPSB1, SNN, ACTL7A, ATAD2B, DDX3X, ZNF257, ESCO2, ASB14, UBE4A, TBXT, NRBF2, ACAP2, PLCG2, CENPC, HMGB4, CCDC102A, TRMT13, ZP2, RAPGEF6, LOC100506713, LINC02912, BCL2L11, CDYL2,
LOC100505622, LAMTOR5, OR2F2, PLEKHF2, ACSBG2, MFAP1, LINC00309, MRPS18C, SEMA4A, TEKTL1, MYL2, USP44, ELP6, RALGPS2, PTPRJ, EAF2, DCST2, VCPIP1, KCNN3, TRAV10, HAUS2, CNTRL, GNB3, PTTG2, DRC10,
UBXN11, TP53BP1, ANKLE1, BIRC3, VPREB3, LOC100652911, HMCES, CFAP298, PHF10, VSX1, LOC100507351, CYB5R4, SLX4, LOC285095, PPM1N, DCAF12, LATS1, PTAFR, VPS11, POLQ, CISD1, ZWINT, TNR, TMPRSS11B, PRPF38A,
ANKRD19P, CHORDC1, SEC24B, STAT5B, FANCM, ZNF318, WDR4, ADGRG5, JAML, PHF8, MMP27, L3MBTL2, IPMK, TLR10, RPF1, MIR3682, HSF5, PPP1CC, ZNF37BP, STRBP, NEIL1, ZNF215, CRISP1, LIPE, MKLN1,
ZNF480, DUS2, MYOC, USP6NL, PRMT5-AS1, NDRG4, DLEU2, GPRC6A, MRPL22, SLC9B1, GLMN, LOC100133039, BTG2, S1PR2, SLC19A4P, RFTN1, UBE2G1, CDV3, STK17B, SMARCB1, SLC41A1, OR2M4, ZCCHC10, PRPSAP2, ZGRF1,
IKZF5, DCLK3, HAT1, IFNA2, WEE1, MGC15705, GGA2, ZKSCAN8, ELOA2, EPHX4, FANCD2, EPS15L1, OPN4, CSK, CROCCP2, MTREX, TAF12, FAM167A-AS1, LINC02145, PAIP2, PPTC7, FOLR2, VNN3P, C1orf220, KCNG3,
FAM53B, MAPRE2, TRAV16, CYP2C19, CD52, CRHBP, AP4E1, PDYN, RPPH1, FCRL4, MKRN2, EXOG, USP12, MTFR2, KLHL18, IGKV4-1, C2CD2L, SSTR1, CLEC7A, EPS15, FBXO38, ZBTB2, RAD18, FCRL1, BANP,
SPIB, DSCC1, LIPT1, RUVBL1, PGBD2, SLC25A27, EED, FBXO30, WDCP, SS18, WDR89, MLH1, RBM6, SIAH2, CALML6, DDHD1, PRSS58, GTF3A, ZNF876P, LOC286149, ING5, MAPT-AS1, FAM241A, TBK1, NOL12,
ARCN1, MCMBP, PDGFD, RAPGEF5, SLIT2-IT1, MAP3K19, TCP11L2, CLEC14A, CDR1, NLRP8, ZNF235, KIF18A, CCDC6, BOD1L2, LACC1, SPATA31E1, ZNF665, NIM1K, MOS, TOP3B, RIPK1, HLA-DOB, METTL16, OSTCP1, FCN1,
ALG9, KCNK12, DSG1, LOC100506858, SAMD15, OR2C3, LOC100506504, ATM, MOB1B, ZNF207, RBM48, NAPSA, MARCHF8, BRWD3, ZNF652, WFDC11, NUP188, PHF20L1, SNAP23, POLR2B, DCTPP1, POLR3E, RASSF2, TAB3, DDX3Y,
CNOT9, ARID4A, SRP14, LPA, ACAT1, EDDM3A, PUM3, LOC400692, CCT8L2, MED20, NME9, IFT46, MPHOSPH9, ZNF684, ZGLP1, FAM184A, PTPRC, PNLDC1, TRAV21, ALOX12P2, MRPL39, RAB40A, PGK2, IKZF3, RNFT1,
DNAJB12, PMCHL2, ATOSA, USP49, KPNA5, RGS13, LOC728485, SMC4, RAB30, PUS10, NUP107, NLK, MRPL44, HNRNPH1, CATSPER2, MYBL1, OR12D2, TKTL2, MCOLN2, RPS19, CAMP, CEP104, PRDM15, PDE6D, ATG3,
DHX9, NDST2, INTS14, HELQ, CARNMT1, POLD4, FCN3, TRAF5, MTERF4, KICS2, P2RY8, TUSC2, PLK5, ANAPC7, UTP15, APAF1, FERD3L, MAGOH, TSC1, H2BC13, RFC3, SUSD3, WDR77, WDR76, SAMD12,
EEPD1, ASF1A, NR2C1, INPP5B, DDX10, CYB5R5, CBFB, MIR9-2HG, EEF1AKMT1, NOX3, CD37, KDM1B, CD180, BBS7, KLRB1, KIF2A, SAP30BP, PPHLN1, ARHGAP11A, PCSK7, SNHG4, NLRC3, ELP3, ADSL, RND1,
DDX42, DLGAP2, CCDC12, USP7, R3HCC1L, LSM11, CYB5D1, LOC286370, SLC1A1, OGDH, RB1, EXOSC3, GJA10, RNF34, LOC440434, KLRA1P, PTPN18, LCK, RAD17, CCL16, PRKCD, KRTAP2-1, FGD6, USP45, PLD4,
ZNF106, CDCA7L, MICAL3, PBOV1, QTRT2, OSBPL11, SLC25A19, MSS51, TEX55, TMEM272, OR6A2, PXK, ZSCAN32, DNAAF6, HNRNPA3P1, CENPI, LINC02901, TEX9, RNF19B, FAM111B, PBK, MOSPD2, SSTR2, AFF2, RAB39A,
ALKBH2, AGL, RABEP1, KAT8, GLP2R, UMOD, CD86, ANKRD34C, BCAR4, PAX4, SUGT1, MLLT10, PRPF18, MAGEB4, HRH4, PRMT9, TFIP11, ATP6V0A1, DDIAS, CYP4A11, NGDN, RADX, PPIH, LPXN, NUP98,
CD22, SASS6, CEP76, CCDC69, TMEM170A, DDX31, AHSA1, OR2H1, LOC100505609, ZNF568, ASMTL, SETD4, TTTY15, TAF8, OR52D1, CRACR2A, DCAF1, GNL1, ITPKB, TRAPPC11, HTR1E, DTX1, ANAPC10, ARL5B, RBM34,
POU2F2, ELK4, CD247, UCHL5, CD79A, TRANK1, ADPRH, BTAF1, RNF168, DMAC2L, BRCA1, MIGA2, EDDM3B, SNRNP25, E2F5, TLK2, LINC00319, CRIP3, RNASEL, CCDC66, PIKFYVE, MCM8, ANKRD13A, SKA1, SRSF1,
SGO2, SPACA1, LIN54, ZNF70, CWF19L1, PCDHGC3, RMC1, SLC25A46, ZNF830, GCHFR, ATG2B, SIK2, GON7, TDRD6, KANK1, MPEG1, NLRC4, FBXO10, ZNF32-AS3, HK3, HSPH1, ERICH1, LINC00597, REV1, PRPS1L1,
RNF214, PDE6C, SETDB2, RBM4B, OR8G1, TAF4B, CECR7, LTB, OR4N4, NOL11, GDI2, GRB2, NLRP14, HSPA14, ACSF3, AICDA, FGL2, GIT2, TIMM8B, DCUN1D5, ZBTB37, CENPM, CNTN6, TLR9, ZNF341,
NOAZFP, MPV17L2, PPIL4, ZNF10

Low expression (180):
UXS1 MACF1 BCR SRPK2 KIDINS220 B4GALT5 CLOCK IRF2BP2 CYFIP1 KLHL21 ARL2 RIPOR1 BIRC6 MRFAP1 THNSL1 TMEM131 VPS26B CREB3L2 EHBP1 HPCAL1 CEBPB SOCS5 UGDH ETV6 CORO1C
CHD2 LOC100506047 ENTPD6 DECR2 UCK2 TMEM129 MANBAL EI24 RTL8C PEX13 AFF1 SH3GL1 LITAF MACROD1 BPIFB4 LRRC37A3 KCTD21 SLC2A4RG STOML1 RBP2 TMEM214 B4GALT2 PTDSS2 RIN2 PLCB3
KIF1B GADD45A TTC39C TCEAL4 SEPTIN8 SLC25A30 ALKBH3 CHPT1 SMIM14 AMMECR1 PDIA5 CHST12 CRTC3 ASB13 ANXA4 PCYOX1 TMEM187 DLGAP4 RCAN1 RAB1A VEGFA PORCN GALNT1 MGST3 ANO6
EIF4EBP1 SOX4 ST3GAL4 NINJ1 CD151 TARS1 MTMR11 PKP4 PIMREG LRP5 ERLEC1 SEPTIN10 CRY1 ARRDC3 SLC35F6 RYK CASK SCARB1 CST3 APPL2 GIPC1 RTL6 MSI1 AMMECR1L LCLAT1
TET2 LAPTM4A DCTD ATP6V1E2 SMAD7 PERP PTPN4 ADD1 PIGY MPST AHCYL1 FNDC3B MORF4L2 CD59 PC PHYH SLC30A9 STARD10 TRAPPC12 PLOD3 HEBP1 MAP3K20 TREML4 ARMCX5-GPRASP2 CTSB
FNIP2 SFXN5 DNASE1L1 RAB11FIP5 NCK2 APP MOV10 LOC541472 LUZP1 CD58 KIAA0319L KDELR1 GATAD1 IFTAP YBX3 DLG5 CPNE1 GSS VPS37B TNFRSF21 PCCA TP53BP2 PON2 ADAM9 SOCS6
SLC39A10 ANXA2P1 SLC38A2 SPEF2 ZNF479 GAK ZBED11 FJX1 PTPN1 HAPLN3 TBL1X PRELID2 NFE2L3 FTH1 ATRAID USP35 ARHGAP18 C1orf198 ACTN1 MAN1B1 IL13RA1 DPY19L2P3 SETD1B CYB5A MAP4K3
TBC1D8 PEX11G SLC25A43 MOGS CCDC50
